tRNA methyltransferase complex
Mus musculus, Gene Ontology annotations

A multimeric protein complex involved in the methylation of specific nucleotides in tRNA.

Identifier: GO:0043527
Parent terms: is a methyltransferase complex
Child terms with annotated genes: tRNA (m1A) methyltransferase complex (2); tRNA (m2G10) methyltransferase complex (2); tRNA (m7G46) methyltransferase complex (2)
Aspect: cellular component
Evidence codes: IBA biological aspect of ancestor; IEA electronic annotation; ISO sequence orthology; ISS sequence or structural similarity

Genes annotated directly (6):
- Hsd17b10 (hydroxysteroid (17-beta) dehydrogenase 10): part of, ISO
- Bud23 (BUD23, rRNA methyltransferase and ribosome maturation factor): part of, ISO
- Wdr4 (WD repeat domain 4): part of, IBA; ISO
- Thumpd2 (THUMP domain containing 2): part of, ISS; IEA; ISO
- Trmt11 (tRNA methyltransferase 11): part of, IEA
- Mettl1 (methyltransferase 1, tRNA methylguanosine): part of, IBA

Genes annotated directly: part of, IEA; ISO (6):
- Alkbh8 (alkB homolog 8, tRNA methyltransferase)
- Sars1 (seryl-tRNA synthetase 1)
- Thumpd3 (THUMP domain containing 3)
- Mettl6 (methyltransferase 6, methylcytidine)
- Trmt10c (tRNA methyltransferase 10C, mitochondrial RNase P subunit)
- Trmt112 (tRNA methyltransferase 11-2)

Further genes annotated to more specific terms (2):
Trmt6, Trmt61a
